# myeloid dendritic cell differentiation

Organism: Homo sapiens
Source: Harmonizome dataset GO Biological Process Annotations 2025
Set type: biological process
Association: gene-biological process associations from curated gene annotations
Measurement: association by literature curation

The process in which a monocyte acquires the specialized features of a dendritic cell, an immunocompetent cell of the lymphoid and hemopoietic systems and skin. (Gene Ontology, GO_0043011)

Genes (10):
CAMK4, CSF2, UBD, BATF3, IL4, BATF, DCSTAMP, TGFBR2, DHRS2, BATF2

Link: http://amigo.geneontology.org/amigo/term/GO:0043011
